# cytochrome-b5 reductase activity, acting on NAD(P)H

Organism: Canis lupus familiaris
Source: Gene Ontology annotations
Aspect: molecular function
Evidence codes: IBA biological aspect of ancestor; IDA direct assay; IEA electronic annotation

Catalysis of the reaction: 2 Fe(III)-[cytochrome b5] + NAD(P)H = 2 Fe(II)-[cytochrome b5] + NAD(P)+ + H+.

Genes annotated directly (4):
- CYB5R1 (cytochrome b5 reductase 1): enables, IBA; IEA
- CYB5R2 (cytochrome b5 reductase 2): enables, IBA; IEA
- CYB5R3 (cytochrome b5 reductase 3): enables, IDA PMID:16814740; IBA; IEA
- CYB5R4 (cytochrome b5 reductase 4): enables, IEA

Further genes annotated to more specific terms (1):
- CYB5R5 (cytochrome b5 reductase 5 (putative))

Identifier: GO:0004128
Parent terms: is a oxidoreductase activity, acting on NAD(P)H, heme protein as acceptor
Child terms with annotated genes: cytochrome-b5 reductase activity, acting on NADH (5)
